Panel: Short QT syndrome
Species: Homo sapiens
Database: PanelApp Australia gene panels (green: diagnostic grade; amber: borderline; red: low evidence)
Description: This panel was developed and is maintained by VCGS.
Parent terms: is a Cardiovascular disorders

Genes on the panel (9):
- KCNJ2 (potassium inwardly rectifying channel subfamily J member 2): green, (monoallelic; Short QT syndrome) PMID:34557911
- SLC4A3 (solute carrier family 4 member 3): green, (monoallelic; Short QT syndrome 7, MIM#620231) PMID:29167417 PMID:34557911
- CACNA2D1 (calcium voltage-gated channel auxiliary subunit alpha2delta 1): red, (monoallelic; Short QT syndrome)
- KCNQ1 (potassium voltage-gated channel subfamily Q member 1): green, (monoallelic; Short QT syndrome 1; bradycardia) PMID:34557911
- KCNH2 (potassium voltage-gated channel subfamily H member 2): green, (monoallelic; Short QT syndrome) PMID:34557911
- CACNB2 (calcium voltage-gated channel auxiliary subunit beta 2): red, (monoallelic; Short QT syndrome 1)
- SCN5A (sodium voltage-gated channel alpha subunit 5): red, (monoallelic; Short QT syndrome)
- CACNA1C (calcium voltage-gated channel subunit alpha1 C): red, (monoallelic; Short QT syndrome)
- SLC22A5 (solute carrier family 22 member 5): red, (biallelic; Short QT syndrome)
